Organism: Mus musculus
Source: Gene Ontology annotations
Aspect: biological process
Evidence codes: IEA electronic annotation; ISO sequence orthology

Genes annotated directly (4):
- Cacna1c (calcium channel, voltage-dependent, L type, alpha 1C subunit): involved in, ISO
- Cacna1d (calcium channel, voltage-dependent, L type, alpha 1D subunit): involved in, ISO
- Creb1 (cAMP responsive element binding protein 1): involved in, ISO; IEA
- Trpv1 (transient receptor potential cation channel, subfamily V, member 1): involved in, ISO

Further genes annotated to more specific terms (14):
- Adcy10 (adenylate cyclase 10)
- Alox12 (arachidonate 12-lipoxygenase)
- Ank3 (ankyrin 3, epithelial)
- Dcn (decorin)
- Kdr (kinase insert domain protein receptor)
- Mllt11 (myeloid/lymphoid or mixed-lineage leukemia; translocated to, 11)
- Myoc (myocilin)
- Oga (O-GlcNAcase)
- P2rx7 (purinergic receptor P2X, ligand-gated ion channel, 7)
- Parp1 (poly (ADP-ribose) polymerase family, member 1)
- Rack1 (receptor for activated C kinase 1)
- Rangrf (RAN guanine nucleotide release factor)
- Trpm4 (transient receptor potential cation channel, subfamily M, member 4)
- Tspo (translocator protein)

GO term: positive regulation of membrane depolarization
Any process that activates or increases the frequency, rate or extent of membrane depolarization.
Identifier: GO:1904181
Synonyms: up regulation of membrane depolarization; up-regulation of membrane depolarization; upregulation of membrane depolarization
Parent terms: is a regulation of membrane depolarization; is a positive regulation of biological process
Regulates: positively regulates membrane depolarization
Child terms with annotated genes: positive regulation of mitochondrial depolarization (11); positive regulation of membrane depolarization during cardiac muscle cell action potential (2); positive regulation of regulation of vascular associated smooth muscle cell membrane depolarization (1)
